calcitonin gene-related peptide receptor signaling pathway
Rattus norvegicus, Gene Ontology annotations

The series of molecular signals initiated by an extracellular calcitonin gene-related peptide (CGRP) combining with a calcitonin gene-related peptide receptor on the surface of the target cell. Calcitonin gene-related peptide receptors may form dimers, trimers or tetramers.

Identifier: GO:1990408
Synonyms: calcitonin-gene-related peptide receptor signaling pathway; calcitonin-gene-related polypeptide receptor signaling pathway; CGRP receptor signaling pathway
Parent terms: is a calcitonin family receptor signaling pathway
Aspect: biological process
Evidence codes: ISO sequence orthology

Genes annotated directly: involved in, ISO (6):
- Scn11a (sodium voltage-gated channel alpha subunit 11)
- Ramp1 (receptor activity modifying protein 1)
- Calcb (calcitonin-related polypeptide, beta)
- Calca (calcitonin-related polypeptide alpha)
- Calcrl (calcitonin receptor like receptor)
- Calcr (calcitonin receptor)
